Organism: Mus musculus
Source: miEAA, NPInter mature

microRNAs (2):
- mmu-miR-326-3p
- mmu-miR-330-3p

microRNA set: Wbp2
